Gene set: abnormal circadian phase
Species: Mus musculus (genes given as human orthologs)
Database: Harmonizome dataset MPO Gene-Phenotype Associations
Description: anomaly in the phase relationship between a temporal synchronizing event (such as light cycle) and a phase reference point of an animal (such as activity onset) (Mammalian Phenotype Ontology, MP_0002561)
Link: http://www.informatics.jax.org/searches/Phat.cgi?id=MP:0002561
Set type: phenotype
Association: gene-phenotype associations from phenotyping studies of knockout mice
Measurement: association by various assays depending on phenotype

Genes (26):
RASD1 PHLPP1 ADCYAP1R1 MTNR1A OPN4 MC4R BHLHE40 PER2 PROKR2 USP2 NAGLU BMAL1 PER1 CREB1 SYT10 CRX RAX BHLHE41 CLOCK NCAM1 ADCYAP1 VIP POU4F2 NGB NR1D1
ID2
